Organism: Rattus norvegicus
Source: Rat Genome Database disease ontology annotations
Evidence codes: ISO sequence orthology

Genes annotated directly (1):
- Ddx3x (DEAD-box helicase 3, X-linked): ISO from ClinVar PMID:25741868

Disease: bilateral generalized polymicrogyria
A polymicrogyria that is characterized severe intellectual disability, problems with movement, and seizures and that affects the entire brain.
Identifier: DOID:0080920
Parent terms: is a polymicrogyria
